positive regulation of brown fat cell differentiation (GO:0090336)
Rattus norvegicus, miEAA, GO Annotations indirect mature

microRNAs (3):
rno-miR-24-3p, rno-miR-30b-5p, rno-miR-350
